# aspiration pneumonia

Organism: Mus musculus
Source: Alliance of Genome Resources disease annotations
Evidence codes: IEA electronic annotation

A bacterial pneumonia which is an acute pulmonary inflammatory response that develops after the inhalation of colonized oropharyngeal material containing bacteria. It is seen in individuals with dysphagia and gastric dysmotility. The disease has symptom tachypnea and has symptom cough.

Associated genes (6):
- Ace (angiotensin I converting enzyme): implicated via orthology, IEA based on ACE (Hsa)
- Cxcl1 (C-X-C motif chemokine ligand 1): marker via orthology, IEA based on Cxcl1 (Rno)
- Cxcl2 (C-X-C motif chemokine ligand 2): marker via orthology, IEA based on Cxcl2 (Rno)
- Edn1 (endothelin 1): marker via orthology, IEA based on Edn1 (Rno)
- Il1a (interleukin 1 alpha): marker via orthology, IEA based on Il1a (Rno)
- Tnf (tumor necrosis factor): marker via orthology, IEA based on Tnf (Rno)

Identifier: DOID:0050152
Synonyms: acid aspiration syndrome; aspiration pneumonias; gastric acid aspiration syndrome
Parent terms: is a bacterial pneumonia
